ZNF714 human tf ARCHS4 coexpression
Homo sapiens, Enrichr library ARCHS4 TFs Coexp

Set type: genes whose expression correlates most with the named gene across public RNA-seq samples
Resource: http://amp.pharm.mssm.edu/archs4

Genes (299):
AASS, ABC7-42404400C24.1, ABI2, AC012454.4, AC016712.1, AC073065.3, AC110926.4, AC156455.2, ACVR2B, ADD2, ADGRD2, AFG2A, AL365202.1, ALDH7A1, ANKRD18CP, ANP32E, AP006285.1, AP006285.2, AP4S1, ARL17B, ASB3, ATAD5, ATP1A4, ATP6V0A2, ATRX,
BAG4, BEX3, BMPR1A, BTF3L4, C17orf75, C2orf81, C2orf92, C4orf36, CA5A, CBX5, CCDC150, CCDC90B, CCNB3P1, CENPK, CEP43, CEP78, CFAP97D1, CHD7, CHEK1, CHEK2, CHRNA7, CNKSR3, CNOT7, COA1, COX18,
CRIPTO, CRIPTO3, CRX, CTC-281F24.3, CTD-2521M24.4, CTD-2554C21.2, CXADR, DAAM1, DCLRE1C, DDX52, DEPDC1B, DFFA, DNMT3A, DNTTIP2, DRAXIN, EIF4E, ELOVL6, ENAH, ENY2, ESCO2, ETNK1, EXOSC8, FAM161A, FAM221A, FBXO48,
FNBP1L, FZD3, G2E3, GAN, GEMIN6, GINS1, GJC1, GLB1L3, GTF2IRD2, GULP1, GUSBP2, GYG2P1, H2AZ1, HAUS1, HAUS8, HCAR1, HDAC2, HELLS, IFT22, IPO5P1, IZUMO2, KB-1980E6.2, KCNG4, KCTD19, KIAA1958,
KIF6, KIR3DX1, KLHL23, KLHL7, KNOP1, LCTL, LDHB, LINC02210, LRRC49, LSM12, LSM5, LYRM4, LYRM7, MAP3K13, MAPK1IP1L, MARCHF6, MAS1, MCF2L2, MDM4, METTL22, METTL2B, METTL6, MLLT11, MMS22L, MOB4,
MORF4L1, MORN3, MPLKIP, MRPL42, MRPS17P1, MTF2, MYEF2, N4BP2, NAE1, NANOG, NASP, NDUFAF7, NPFFR1, NR6A1, NREP, NUGGC, OLA1P3, OR7D2, ORC4, OTUD6A, P2RX5-TAX1BP3, PAAF1, PAICS, PCBD2, PCDHA4,
PCDHA9, PCDHB13, PCDHGA6, PCLAF, PDCD6IPP2, PDE4C, PGBD4, PHIP, PKD1L2, POU2F1, PPAT, PTBP2, PTGR2, RAD51D, RANBP17, RBBP4, RBM7, RBMX, RCN2, RIMKLB, RNFT2, RO60, RP11-111M22.2, RP11-15G8.1, RP11-229P13.2,
RP11-307A17.2, RP11-570L14.1, RP11-646I6.3, RP11-722G7.1, RP5-1000K24.2, RRP15, RUFY2, SALL4, SANBR, SCAI, SERF1A, SHPRH, SINHCAF, SKA1, SKA2, SKIDA1, SKIL, SLC35D4, SMC3, SMIM8, SNRPD1, SNRPE, SNRPF, SNTG1, SOX11,
SOX4, SP4, SPATA6L, SPC24, SPC25, SRP14, SRP9, SRSF3, SRSF6, SSB, SSBP2, STMN1, SUMO1, SUMO2, SUZ12P1, TERB1, TERF1, TET1, TMEM116, TMEM213, TMEM68, TMSB15A, TRAPPC2, TRIM59, UBE2N,
UBE2Q2P2, UBE2V2, UBXN2A, USHBP1, USP44, USP49, VASH2, WDR12, WNK3, WSB1, XPNPEP3, XRCC2, YWHAQP5, ZBTB25, ZBTB8A, ZBTB8B, ZDHHC15, ZFP42, ZFP82, ZGRF1, ZIC2, ZNF100, ZNF121, ZNF195, ZNF253,
ZNF273, ZNF283, ZNF286A, ZNF286B, ZNF320, ZNF37BP, ZNF382, ZNF397, ZNF426, ZNF43, ZNF431, ZNF462, ZNF480, ZNF486, ZNF493, ZNF506, ZNF519, ZNF527, ZNF556, ZNF566, ZNF587, ZNF626, ZNF660, ZNF665, ZNF667,
ZNF674, ZNF675, ZNF677, ZNF695, ZNF713, ZNF716, ZNF724, ZNF730, ZNF766, ZNF788P, ZNF791, ZNF793, ZNF8, ZNF813, ZNF814, ZNF826P, ZNF829, ZNF835, ZNF850, ZNF891, ZNF93, ZNF969P, ZNF99, ZNHIT3
